NCI-H1155
Homo sapiens, Harmonizome dataset GDSC Cell Line Gene Expression Profiles

Set type: cell line
Association: gene-cell line associations by differential expression of gene across cell lines
Measurement: gene expression by microarray

High expression (293):
NPTX2, GPS2, KIF4A, PON1, BTN1A1, KBTBD2, PARD6A, KCTD13, SYNGR4, SLC25A14, RDH14, SCAMP5, PDE2A, FBXL15, HCG26, ARC, FRS3, R3HCC1, ZDHHC4, SYP, KCTD17, TCEAL2, ELK1, MLST8, PSMC3IP,
EXOG, FGL1, NABP2, MCAT, DPM2, S100A3, HYPK, RRP8, FAM234B, SLAMF8, PUS3, CALM3, CHRD, FEN1, PCSK1, SLC18A3, MAPK8IP2, MEA1, CFAP45, NRGN, HAUS7, GTPBP1, HSD17B10, KCNF1, ELN,
APEX2, MRM2, TPO, MMP16, RBMX2, PLAC1, TMF1, NEFL, SCN1B, GPR12, RTN2, RAB26, FGD1, CA5BP1, RUNDC3A, EXOSC4, SCML2, PRAF2, GDI1, MTUS2, SEMA4F, ATP8A2, LOC81691, POP7, NDUFB11,
INTS5, MAPK12, TOR1A, CDC25B, TIMM8A, CORO2B, LRFN3, GPAA1, PGM5, WRAP53, IP6K1, TOP3A, RNASEH2A, MAT2A, POLR2H, WDR7, TACR2, C1QA, DRC4, ACTL6B, SNCB, RABIF, H1-10, PMM1, RGS12,
ARIH2, PHYHIP, MAP1S, RBM15B, LEFTY2, CRYBA2, NEUROD2, ROGDI, RANGRF, NALF2, ZNHIT2, TRMU, ACD, ADCYAP1, LIN7B, TCF25, ABHD17A, TPH1, TXN2, NCOA1, CINP, MADD, DCTN3, STX1A, SCO2,
INTS1, MYO7A, PHLDA2, CCP110, THAP7, MAPK8IP1, ROR2, EIF4EBP1, TERF2, CENPM, PPM1G, GADD45G, HMGXB4, TSPAN5, FOXA2, TIMM22, KHK, SUV39H1, PUF60, CLPP, MAK16, LMF2, RNF25, PAGE1, CIAO1,
POLR1B, CDK5R2, GABRG3, WDR45, NCKIPSD, STRN4, BCS1L, TSNAXIP1, NAA10, PKNOX1, YARS1, WDTC1, CHMP7, NAP1L2, CDK16, HPCA, VGF, DSCC1, CHST10, NUDT15, SYN1, SNRNP27, GFOD2, PTPRN, REEP2,
CALCA, CIB2, MTMR3, GPM6A, TRAPPC12, RMST, LSG1, SH2B1, PRPH, TUSC2, CNTFR, MZF1, SHBG, LCMT2, DTL, SH3GL2, TM6SF1, CENPB, ABHD10, RING1, WIPI2, GIP, PRR3, SULT4A1, EMC6,
OPA1, KCNB2, KDM5C, PJA1, ZNF768, HBA2, TSR2, SMC1A, TBC1D10B, TIMM10, IRAK1, TERF1, KCNH2, ARL3, DENND1A, CA4, FUT1, BSN, ECHDC2, PPP6R2, ST8SIA3, PRPS1, SPTB, CSNK1E, MAGEA10,
SELENOW, INA, CD2BP2, WDR13, POLDIP3, CDK10, GALT, WDR25, MYL6B, NEFH, ZNF239, CST8, NKX2-5, NRG2, APC2, MBD3, GCHFR, DDX25, CSDC2, CHD5, B3GAT3, THAP11, SH3TC1, IDS, RIBC2,
LGI2, SLC9A6, KLHL29, ZNF672, SIX6, ARAF, CRHR2, TIMM17B, HBA1, BAG5, ATP6V0E2, FAM53C, HOXB5, RIPPLY3, SORBS1, PLPPR2, NF2, S100A5, HPCAL4, NDUFB8, ANK1, SARM1, CBY1, SCN3B, GNA12,
RBM14, SLC52A2, PTP4A3, PECAM1, HOXC10, PRKACA, HBQ1, RUBCN, CCDC22, PICK1, MTCP1, STUB1, RECQL4, KIR2DS3, NDUFA13, MRPS2, ABCG1, ZP4

Low expression (89):
MTARC2, CD46, ARHGAP12, SMAD6, ATP5F1C, RASGRF1, SLC23A2, APOBEC3C, EIF3F, RWDD2A, SENP2, WWTR1, MAT2B, STT3A, TNFAIP8, ZNF79, AGMAT, KLRD1, SHANK2, MYOZ3, EEF1A1, HBB, SLC22A14, CLDN17, CCT5,
PNRC1, ABI1, GIGYF2, SF3B1, FNDC3A, ADSS2, ZBTB33, MLLT10, SLFN12, CUL2, RNF141, PEPD, DNAJB4, HBP1, ELAVL1, MTO1, RBMX, IDI1, DCN, ANTXR1, NIPSNAP2, FLRT2, DCAF6, CLEC4M, DSE,
SOS1, GDI2, CSTF1, SOCS3, MINAR1, HSD17B7, KCNIP4, DHRS12, EIF4B, PDE6A, CD82, TNFRSF4, ETV7, CD300A, ZFYVE26, NDUFA10, EIF3E, KIN, SGK3, IRS4, GATC, CAPRIN1, BACH1, ACAP1, NUP133,
ANAPC10, GSDMD, USH2A, VN1R1, CDKN1B, DCAF8, DPM1, NACA, COX7A2L, BBC3, VDAC1, DCTN4, ABCC2, DYNC2I1
